# anterior dorsal histoblast nest abdominal 6

Organism: Drosophila melanogaster
Source: Alliance of Genome Resources curated wild-type expression

Bilaterally-paired histoblast nest found in the epidermis of abdominal segment 6. This nest is found in an anterior dorsal position and contains approximately 15 cells.

Genes expressed here (1):
- esg (escargot): (pupal stage, in situ reporter) PMID:22912593

Identifier: FBbt:00001804
Parent terms: is a anterior dorsal histoblast nest abdominal; part of larval abdominal segment 6
